Angiotensin II receptor type-1 (AGTR1)
Therapeutic Target Database, successful target

Gene: AGTR1
Synonyms: Type-1 angiotensin II receptor; Angiotensin II type-1 receptor; Angiotensin II receptor 1; Angiotensin 1 receptor; AT2R1B; AT2R1; AT1BR; AT1AR; AT1; AGTR1B; AGTR1A
Class: GPCR rhodopsin
Function: Mediates its action by association with G proteins that activate a phosphatidylinositol-calcium second messenger system. Receptor for angiotensin II.

Drugs by highest clinical status
Approved: Irbesartan (antagonist); Forasartan (antagonist); Saralasin Acetate (modulator); Azilsartan (modulator); Valsartan (antagonist); Olmesartan medoxomil (antagonist); Saprisartan (antagonist); Candesartan (antagonist); Losartan (antagonist); Micardis telmisartan (antagonist); Tasosartan (antagonist); Telmisartan (antagonist); Eprosartan (antagonist); ANGIOTENSIN II (inhibitor); SARALASIN (inhibitor); Sparsentan (antagonist)
Phase 3: Pratosartan (antagonist); TAK-491 (modulator); S-474474 (blocker)
Phase 2: CL-329167 (antagonist); TRV027 (antagonist); YM-358 (antagonist)
Discontinued in Phase 2: RIPISARTAN (antagonist); MILFASARTAN (antagonist); Zolasartan (agonist); KRH-594 (antagonist)
Discontinued in Phase 1: UR-7198 (antagonist); TAK-591 (antagonist)
Terminated: CR-3834 (antagonist); XR-510 (modulator); UP-275-22 (modulator); RS-66252 (modulator); L-159689 (inhibitor); A-81988 (antagonist); L-158809 (antagonist); HELENALIN (inhibitor)
Investigative: CGP-49870 (modulator); [Sar1,Tdf8]AngII (inhibitor); [125I]EXP985 (antagonist); GNF-PF-3832 (inhibitor); 4-hydroxy-1-methyl-4-(4-methylphenyl)-3-piperidyl 4-methylphenyl ketone (antagonist); LY301875 (antagonist); [Sar1,Tdf3]AngII (inhibitor); [Sar1,Bpa2]AngII (inhibitor); [Sar1,Bpa3]AngII (inhibitor); LY303336 (antagonist); EXP3174 (antagonist); GNF-PF-2812 (inhibitor); INC-106; 5-butyl-methyl immidazole carboxylate 30 (antagonist); N,N`-bis-alkyl butylimmidazole 12b (antagonist); 5-oxo-1-2-4-oxadiazol biphenyl (antagonist); [Bpa1]AngII (inhibitor); (E)-N-(3-iodoprop-2-enyl)-2beta-carbomethoxy-3beta-(4'-methylphenyl)n (antagonist); [Sar1,Tdf2]AngII (inhibitor); CV-11194 (inhibitor); GNF-PF-2307 (inhibitor); 4-(2-Butyl-benzoimidazol-1-ylmethyl)-phenol (inhibitor); L-163,101 (agonist); [Tdf1]AngII (inhibitor); [Sar1,Bpa8]AngII (inhibitor); L-162782 (inhibitor); L-159093 (inhibitor); [3H]GBR12935 (antagonist); L-162313 (inhibitor); angiotensin III (agonist); 4-[(diphenylmethyl)amino]-2-phenylquinazoline (antagonist)
